Organism: Gallus gallus
Source: miRDB v6.0
Method: targets predicted by MirTarget, scored from 50 to 100; a score above 80 is most likely real

Predicted targets, score 80 to 90 (1):
PLCG1L

Predicted targets, score 90 to 100 (2):
- HOXD4 (homeobox D4)
- TM9SF2L (transmembrane 9 superfamily member 2-like)

Transcript models since retired from RefSeq, score 80 or more (1):
- XM_015281187

microRNA: gga-miR-6653-3p
